Organism: Mus musculus
Source: Enrichr library Allen Brain Atlas
Set type: genes expressed above or below the brain average in a brain structure
Resource: http://www.brain-map.org/

Up-regulated or higher (301):
Ttbk1, Sema3g, Spag8, C8ORF46, U2af2, Rdm1, C16ORF78, Stard8, Hsd3b7, Dact2, Kcnh3, C3ORF58, Cyb5rl, Kdm4b, Ppef2, Dppa2, Ddn, Cebpe, Acsm3, Ctsh, Tgfbr1, Cd84, Cwf19l1, Il17b, Satl1,
Ext2, Avil, Ano2, Adat1, Fbxl7, Ptgir, Acer3, Fzd3, Man1a2, Cpxm2, Klhl4, Igfbp6, Ptk2, Mapk4, Gnrhr, Nr2f2, Lmtk2, Polr2h, Lgals3, Spag16, Acer1, Klhdc1, Il23r, Dpp3, Megf6,
Taf12, Pak6, Chac2, Tdg, Mageh1, Hpgds, Or51i1, Sephs2, Acap1, Hsh2d, C7ORF55, Cdca3, Il23a, Lpo, Bhmt, Rbbp7, Foxo1, Dctpp1, Lrg1, Cog8, C2ORF82, Rad9b, Dhx38, Fadd, Rbp3,
Bmp1, Rragd, Tmprss11e, Sult1c2, Cdh19, Eras, Dennd1c, Adcy7, Wdr62, Fbxo43, Utp25, Dnase2a, Tg, Ccnd3, Tmem121b, Serpinc1, Rnaseh1, Prdm9, Kcnv1, Foxc1, Rbbp4, Usp51, Fzd1, Osgep, Trim9,
Prex1, A2ml1, Mrps17, Efna5, Tmem129, Ube2g1, Vps50, Tbc1d16, Rfwd3, Tmem42, Nr4a1, Lat, Eef2kmt, Epsti1, Lrrc8b, Epyc, Tmem144, Ccdc18, Padi4, Fezf2, Rgmb, Nudt6, Inpp5d, Nrk, Dym,
Sbno1, Dclre1b, Dctn6, Depdc1a, Tcp11x2, Glyctk, Mkrn2, Procr, Eps8l3, Ranbp3, Cdk5r1, Ttll3, Tbc1d10a, Sf3b3, Dlgap3, CLEC18B, Ugt1a1, Srpx, Polr2g, Tgm4, ZNF705A, Rbp2, ZNF282, Myl2, Clcc1,
Trim47, Wdr83, Tep1, Rrm2b, Nol4, Alx1, Gsto2, Mpz, Ormdl2, Dtwd1, C8ORF59, Nckap1l, Plekha4, UGT2B10, Cyb5d1, Vip, Klf10, Mcoln2, Opn1sw, Rgs20, Plxnd1, Noc4l, Nt5dc2, Septin8, Prr9,
Fam20a, Tent5b, Zdhhc8, Enc1, Tdp1, Cryz, Naa35, Mettl6, Pak5, Shroom1, Ncapg, Apobec4, Septin6, Mboat2, Rnf213, Angpt1, Eif4ebp1, Nqo2, Trim28, REG1A, Il13, Pias3, Lrrc30, Egln3, Egln1,
Dhh, Arf3, Gpam, Lims1, Rad51c, Arpp19, Il9r, Zc3h10, Fst, C17ORF50, Gpr142, Pde7b, Icam2, Klhl8, Asf1a, Trpa1, Dhrs7c, Smtnl1, Arrdc2, MRGPRX4, Tas2r146-ps1, Rangrf, Oxnad1, Nln, Dolk,
Nedd4l, Mylk3, Map4k1, Nmi, Pex13, Rarres1, Lipf, Fancb, Cd207, Arhgap30, Hoxa6, Ncaph, Rbm7, Fgf8, Tsga10ip, Mei4, Pck1, Hoxd12, Syt7, Sil1, Cxcl17, Cbr3, Gphb5, Rab17, Hexd,
Slc27a5, Pop1, Id2, Scgb3a2, Prpf4, Qtman, Pdzrn3, Igfn1, Wdr25, Cybrd1, Lipc, Psmb3, Angel1, Tlr1, Foxg1, Ctu1, Edn2, ZNF416, Plpp2, Zdhhc12, Sinhcaf, Il17ra, Zfp422, C11ORF68, Epc2,
Tmem167, C14ORF79, Usp4, ZNF446, Gk5, Oip5, Il34, Tab2, Acvr1c, Poglut2, Foxh1, Selenok, Cep72, Hgf, Met, Dtx4, LOC101928761, Ttc9b, Gimap6, Fbxl14, Dusp18, Zfand1, P3h2, Serpinb11, Nr2f6, Hscb

Down-regulated or lower (300):
Abat, Ablim2, Acad9, Acsl5, Acta2, Actb, Actg2, Adh5, Adprh, Akt1, Aldoa, Aldoc, Alg5, Apc, Apc2, Aplp1, Apoe, Arhgap21, Arid1a, Arl2, Arl6ip1, Arl8a, Arpc5l, Arrb1, Arrdc3,
Dok1, Atp1a2, Atp2b3, Atp6ap2, Atp6v0b, Atp6v0e2, Atp6v1c1, Atp6v1e1, Atxn2l, Aurkaip1, Batf, Bbs2, Bcl2l1, Bzw1, C15ORF41, C20ORF27, C6ORF136, Ca2, Canx, Ccdc6, Ccdc81, Ccnk, Cct4, Cd248, Cd81,
Cdc50a, Cdk5rap1, Celf4, Cfdp1, Chchd10, Chchd2, Cherp, Chid1, Clcn3, Clcn6, Clk1, Clk2, Clptm1, Clstn3, Cntfr, Col16a1, Cope, Creb5, Creld1, Cst3, Ctsb, Ctsd, CTSV, Cuedc2, Dcaf11,
Ddrgk1, Ddx17, Dmac2, Dnajc11, Dnajc17, Dop1a, Eea1, Eef1a2, Eif3a, Eif4g2, Elavl3, Eno2, Eogt, Eps15, Etnk1, Faim2, FAM127C, Fam20c, Fastk, Fau, Fbxw2, Flii, Flywch1, Flywch2, Fnbp1,
Frmd4b, Fto, G3bp2, Gabarapl1, Gabrb1, Gapdh, Gars1, Gas6, Glyr1, Golga7, Gorasp2, Got1, Got2, Gpr37l1, Grem1, Gtf3c1, Habp4, Haghl, Hcn4, Hdac11, Hddc3, Heatr5b, Hk1, Hnrnph1, Hp1bp3,
Hsp90ab1, Hspa4l, Hspa8, Idh3g, Igfbp7, Ing4, Inpp5b, Ipo4, Itm2b, Kbtbd11, Keap1, KIAA0100, KIAA0930, Kif2a, Kif5a, Klhl36, Kndc1, Krt26, Limk2, Llgl2, Lrp11, Mad1l1, Maged1, Mapkapk5, Mapre3,
Marchf8, Mars1, Mdh2, Mea1, Meis3, METTL2A, Mid2, Mknk1, Mmachc, Morf4l2, Mrpl37, mt-Nd3, Mus81, Naca, Nckap1, Ncs1, Nde1, Ndrg1, Ndrg2, Ndufa9, Ndufv1, Neu4, Nfkb1, Nicn1, Noc3l,
Nol12, Nr1i2, Nrg2, Nrsn1, Nxf1, Oaz1, Ocln, Osbpl9, Pacc1, Pacs2, Paip2b, Papola, Pcyt2, Pdgfrb, Pdxk, Pea15a, Pgam1, Phgdh, Pias2, Pick1, Pja1, Plekha3, Plekhb2, Plekhg3, Plekhm1,
Plp1, Ppia, Mbp, Prkar1a, Prrc2c, Psmb11, Psmb5, Pspc1, Ptdss2, Pygb, Qki, Rab11b, Rab14, Rab21, Rad21, Ralgds, Rap1gap, Rap1gds1, Rcn2, Rer1, Rere, Rgs7, Snurf, Rpl15, Rpl17,
Rpl23, Rpl28, Rpl4, Rps27a, Rpsa, Rragc, Rrm1, Rsph6a, Ryr2, Sbf1, Scamp3, Scn1b, Sdad1, Sdcbp, Sdha, Selenop, Serinc1, Serinc3, Sez6l2, Sf3b2, Sfpq, Sgk1, Sgms1, Sh3pxd2b, Sirt2,
Slc23a2, Slc25a10, Slc35a5, Slc38a10, Slfn5, Smad7, Smarca2, Sos2, Sox10, Spock2, Sqstm1, Srp72, Srxn1, Stx1b, Surf1, Syp, Tafa5, Tbcd, Tcf25, Tecr, Tex264, Timm9, Tln1, Tmc8, Tmem242,
Tmod2, Tmub2, Tpt1, Trap1, Tshz1, Tspan13, Tspyl4, Ttc1, Tuba1a, Tuba1b, TUBA3E, Tubb2a, Tubb3, Ube2l3, Ubn2, Uckl1, Wdfy3, Wdr1, Wnt8a, Zfp280c, Zfp385a, Zfp598, Zfp827, Znrd2, Znrf1

Gene set: Primary somatosensory area, lower limb, layer 1
